microRNA set: regulation of peptidyl-tyrosine phosphorylation
Species: Homo sapiens
Database: miEAA, miRPathDB GO Biological process mature

microRNAs (16):
- hsa-miR-125a-5p
- hsa-miR-125b-5p
- hsa-miR-145-5p
- hsa-miR-146a-5p
- hsa-miR-152-3p
- hsa-miR-200a-3p
- hsa-miR-200c-3p
- hsa-miR-203a-3p
- hsa-miR-205-5p
- hsa-miR-223-3p
- hsa-miR-27a-5p
- hsa-miR-29b-3p
- hsa-miR-337-5p
- hsa-miR-34a-5p
- hsa-miR-429
- hsa-miR-451a
